Organism: Homo sapiens
Source: SynGO

Annotated genes (7):
- CTNNA2 (catenin alpha 2): PMID 8909549 (intacttissue, em, ip, antibody)
- NBEA (neurobeachin): PMID 11102458 (intacttissue, em, antibody)
- CRKL (CRK like proto-oncogene, adaptor protein): PMID 21041412 (intacttissue, confocal, antibody)
- MAGI2 (membrane associated guanylate kinase, WW and PDZ domain containing 2): PMID 17059560 (cultneuron, confocal, antibody)
- FBXO2 (F-box protein 2): PMID 15809437 (cultneuron, nonneuron, confocal, generic, overexpression, antibody)
- TENM2 (teneurin transmembrane protein 2): PMID 21724987 (intacttissue, nonneuron, em, wb, generic, generic, overexpression, antibody)
- FARP1 (FERM, ARH/RhoGEF and pleckstrin domain protein 1): PMID 23209303 (intacttissue, cultneuron, wb, generic, ip, overexpression, antibody)

Synaptic term: extrinsic component of postsynaptic membrane
GO term: GO:0098890
